heroin dependence
Homo sapiens, Alliance of Genome Resources disease annotations

An opiate dependence that involves the continued use of heroin despite problems related to use of the substance.

Identifier: DOID:9976
Synonyms: heroin abuse; heroin addiction
Parent terms: is a opiate dependence
Evidence codes: IAGP association of genotype and phenotype; IDA direct assay; IEA electronic annotation; IEP expression pattern; IGI genetic interaction

Associated genes (65):
- ABAT (4-aminobutyrate aminotransferase): implicated via orthology, IEA based on Abat (Rno)
- ABCB1 (ATP binding cassette subfamily B member 1): implicated, IAGP PMID:29173032
- ACHE (acetylcholinesterase (Yt blood group)): implicated, IDA PMID:31129131
- ADRA1A (adrenoceptor alpha 1A): implicated, IAGP PMID:33577997
- AKT1 (AKT serine/threonine kinase 1): implicated via orthology, IEA based on Akt1 (Rno)
- ALDH2 (aldehyde dehydrogenase 2 family member): implicated, IAGP PMID:21723677
- ANKK1 (ankyrin repeat and kinase domain containing 1): implicated, IAGP PMID:23303482; IAGP PMID:23840506; IAGP PMID:28854834; 1 more
- AP2M1 (adaptor related protein complex 2 subunit mu 1): marker via orthology, IEA based on Ap2m1 (Rno)
- ARRB2 (arrestin beta 2): implicated, IAGP PMID:29173032; IAGP PMID:33783060
- ATP2B1 (ATPase plasma membrane Ca2+ transporting 1): marker via orthology, IEA based on Atp2b1 (Rno)
- BCHE (butyrylcholinesterase): marker, IEP PMID:30707402
- BDNF (brain derived neurotrophic factor): marker, IEP PMID:17715210
- CHRM2 (cholinergic receptor muscarinic 2): implicated, IAGP PMID:19500151
- CNR1 (cannabinoid receptor 1): implicated, IAGP PMID:32481444
- COMT (catechol-O-methyltransferase): implicated, IAGP PMID:33544778; IAGP PMID:33577997; IAGP PMID:12476424; 3 more
- CREB1 (cAMP responsive element binding protein 1): implicated via orthology, IEA based on Creb1 (Rno) | implicated, IAGP PMID:24704376
- CRH (corticotropin releasing hormone): marker via orthology, IEA based on Crh (Rno)
- CRHBP (corticotropin releasing hormone binding protein): implicated, IAGP PMID:29465008; IGI PMID:29465008
- CRHR1 (corticotropin releasing hormone receptor 1): marker via orthology, IEA based on Crhr1 (Rno)
- CTNNB1 (catenin beta 1): marker via orthology, IEA based on Ctnnb1 (Rno)
- CYP2B6 (cytochrome P450 family 2 subfamily B member 6): implicated, IAGP PMID:21790905; IAGP PMID:32481444
- CYP2C19 (cytochrome P450 family 2 subfamily C member 19): implicated, IAGP PMID:24016178; IAGP PMID:24956251
- DRD1 (dopamine receptor D1): marker via orthology, IEA based on Drd1 (Rno)
- DRD2 (dopamine receptor D2): implicated, IAGP PMID:28854834; IAGP PMID:23840506 | marker via orthology, IEA based on Drd2 (Rno)
- DRD3 (dopamine receptor D3): marker via orthology, IEA based on Drd3 (Rno)
- DRD4 (dopamine receptor D4): implicated, IAGP PMID:18991844; IAGP PMID:23840506; IAGP PMID:34864042
- FAS (Fas cell surface death receptor): marker via orthology, IEA based on Fas (Rno)
- FKBP5 (FKBP prolyl isomerase 5): implicated, IAGP PMID:24845178
- FOSB (FosB proto-oncogene, AP-1 transcription factor subunit): marker via orthology, IEA based on Fosb (Rno) | implicated via orthology, IEA based on Fosb (Rno)
- GABBR1 (gamma-aminobutyric acid type B receptor subunit 1): implicated, IAGP PMID:26727527
- GABRB3 (gamma-aminobutyric acid type A receptor subunit beta3): implicated, IAGP PMID:19500151; IAGP PMID:25025424
- GABRG2 (gamma-aminobutyric acid type A receptor subunit gamma2): implicated, IAGP PMID:17440936
- GAD1 (glutamate decarboxylase 1): implicated, IAGP PMID:19500151; IAGP PMID:22564729; IAGP PMID:31866536
- GAD2 (glutamate decarboxylase 2): implicated, IAGP PMID:19500151
- GDNF (glial cell derived neurotrophic factor): implicated, IAGP PMID:24022000
- GRIA1 (glutamate ionotropic receptor AMPA type subunit 1): marker, IEP PMID:27863698 | marker via orthology, IEA based on Gria1 (Rno)
- GRIA2 (glutamate ionotropic receptor AMPA type subunit 2): marker via orthology, IEA based on Gria2 (Rno)
- GRIA3 (glutamate ionotropic receptor AMPA type subunit 3): marker via orthology, IEA based on Gria3 (Rno)
- GRIN2A (glutamate ionotropic receptor NMDA type subunit 2A): implicated, IAGP PMID:23940648; IAGP PMID:25366762
- GRIN2B (glutamate ionotropic receptor NMDA type subunit 2B): marker via orthology, IEA based on Grin2b (Rno)
- GRM2 (glutamate metabotropic receptor 2): implicated via orthology, IEA based on Grm2 (Rno)
- GRM5 (glutamate metabotropic receptor 5): implicated via orthology, IEA based on Grm5 (Rno)
- HCRT (hypocretin neuropeptide precursor): implicated, IDA PMID:35984180
- HTR3A (5-hydroxytryptamine receptor 3A): implicated, IAGP PMID:19500151; IAGP PMID:26227246
- IL6 (interleukin 6): marker via orthology, IEA based on Il6 (Rno)
- KCNJ6 (potassium inwardly rectifying channel subfamily J member 6): implicated, IAGP PMID:20220551
- LINC02210-CRHR1 (LINC02210-CRHR1 readthrough): marker via orthology, IEA based on Crhr1 (Rno)
- NGF (nerve growth factor): implicated, IAGP PMID:21358750 | marker, IEP PMID:17715210
- NPY1R (neuropeptide Y receptor Y1): implicated, IAGP PMID:24845178; IGI PMID:29465008
- NPY5R (neuropeptide Y receptor Y5): implicated, IGI PMID:29465008
- NR3C1 (nuclear receptor subfamily 3 group C member 1): implicated, IGI PMID:29465008
- NTRK2 (neurotrophic receptor tyrosine kinase 2): implicated, IAGP PMID:23651024
- OPRD1 (opioid receptor delta 1): implicated, IAGP PMID:22500942; IAGP PMID:29173032; IAGP PMID:30171993; 3 more
- OPRK1 (opioid receptor kappa 1): implicated via orthology, IEA based on Oprk1 (Rno) | implicated, IAGP PMID:31940240
- OPRL1 (opioid related nociceptin receptor 1): implicated, IAGP PMID:32481444 | implicated via orthology, IEA based on Oprl1 (Rno)
- OPRM1 (opioid receptor mu 1): implicated, IAGP PMID:28976288; IAGP PMID:32189578; IAGP PMID:17157823; 1 more | marker, IEP PMID:32506472
- PDYN (prodynorphin): implicated, IAGP PMID:29911117; IAGP PMID:30138645; IAGP PMID:21382455; 2 more | marker, IEP PMID:24231353
- PENK (proenkephalin): implicated via orthology, IEA based on Penk (Rno)
- POMC (proopiomelanocortin): marker via orthology, IEA based on Pomc (Rno)
- SLC6A3 (solute carrier family 6 member 3): marker via orthology, IEA based on Slc6a3 (Rno)
- TH (tyrosine hydroxylase): implicated, IAGP PMID:32736537
- TNF (tumor necrosis factor): marker via orthology, IEA based on Tnf (Rno)
- TPH1 (tryptophan hydroxylase 1): implicated, IGI PMID:18181017
- TPH2 (tryptophan hydroxylase 2): implicated, IGI PMID:18181017; IAGP PMID:18181017; IAGP PMID:32481444
- TTC12 (tetratricopeptide repeat domain 12): implicated, IAGP PMID:23303482

Shown not to apply (2):
- PDYN : not implicated, IAGP PMID:29911117
- OPRM1 : not implicated, IAGP PMID:11424981
